# beta

Organism: Homo sapiens
Source: Harmonizome dataset GeneRIF Biological Term Annotations
Set type: biological term
Association: gene-biological term associations from literature-supported statements describing functions of genes
Measurement: association by literature curation

Genes (1197):
A2M, ABCA1, ABCB1, ABCB5, ABCC8, ABCC9, ABCG2, ACACB, ACLY, ACTB, ACTG1, ACVR1C, ACVRL1, ADAM10, ADAM12, ADAM17, ADAM2, ADAMTS9, ADAP1, ADAR, ADD1, ADD2, ADIPOQ, ADIPOR1, ADIPOR2,
ADM, ADRA2B, ADRA2C, ADRB1, ADRB2, ADRB3, AFP, AGER, AGPAT2, AGRP, AGT, AHSG, AKAP13, AKT1, ALOX12, ANK2, ANXA1, AP3B1, APBA1, APBA2, APBA3, APBB1, APCS, APEX1, APH1A,
APH1B, APLP1, APLP2, APOC2, APOE, APOH, APOM, APP, AR, ARHGDIB, ARNT, ARRB1, ARRB2, ARRDC3, ATF2, ATF4, ATF6, ATP12A, ATP1B1, ATP1B2, ATP4B, ATP5F1A, ATP5F1B, ATP6V0A2, ATP7A,
ATP7B, B2M, B3GALT5, B3GAT3, B3GLCT, B3GNT2, B4GALT6, BACE1, BACE2, BAG1, BAK1, BAMBI, BANF1, BAX, BBC3, BCCIP, BCHE, BCL11A, BCL2, BCL2A1, BCL2L11, BDKRB1, BDKRB2, BDNF, BFSP1,
BGN, BIRC2, BIRC5, BIRC7, BMAL1, BMP2, BMP4, BMPR1A, BNIPL, BRAF, BTBD10, BTG2, BTRC, C1GALT1, C3, C4BPB, C8A, C8B, C8G, CACNA1C, CACNA1E, CACNB1, CACUL1, CALHM1, CALR,
CAMK2A, CAMK2B, CAMK2D, CAMK2G, CAMK2N2, CAMP, CANX, CAPN1, CAPN2, CASP1, CASP10, CASP7, CASP8, CASR, CAV1, CAV2, CBS, CBX1, CBX3, CBX5, CBY1, CCDC62, CCDC85B, CCKBR, CCL2,
CCL20, CCL3, CCL4, CCL5, CCN1, CCN2, CCN5, CCNB1, CCND1, CCND2, CCNL1, CCNL2, CCR5, CCR6, CCR7, CD14, CD1D, CD22, CD244, CD247, CD33, CD36, CD40, CD40LG, CD44,
CD47, CD48, CD59, CD79B, CDC37, CDC42, CDC42BPB, CDH1, CDH5, CDK1, CDK4, CDK5, CDKN2A, CDKN2B, CEACAM5, CEBPA, CEBPB, CEBPD, CEBPE, CELF1, CFD, CFLAR, CFTR, CGA, CGB3,
CGB5, CHD4, CHGA, CHGB, CHI3L1, CHKB, CHN2, CHRNA3, CHRNA5, CHRNB1, CHRNB2, CHRNB4, CHRND, CHSY3, CHUK, CLDN4, CLEC11A, CLEC16A, CLEC7A, CLTRN, CLU, CNOT8, CNR1, COASY, COL18A1,
COL1A1, COL25A1, COL4A3, COL5A1, COL6A1, COMT, CPE, CPS1, CREB1, CREBBP, CREM, CRH, CRKL, CRP, CRY2, CRYAA, CRYAB, CRYBA1, CRYBA4, CRYBB1, CRYGA, CRYGN, CSF1, CSF2, CSF2RA,
CSF2RB, CSH1, CSNK2A1, CSNK2B, CSPG4, CST3, CTNNA1, CTNNB1, CTNNBIP1, CTSB, CTSD, CTTN, CUL1, CXCL10, CXCL12, CXCL2, CXCL8, CXCR3, CYP11B2, CYP19A1, CYP1A2, CYP7B1, DAGLB, DAPK1, DAXX,
DBH, DCBLD2, DCN, DDIT3, DDR1, DDX50, DEFA1, DEFB1, DEFB103B, DEFB104A, DEFB4A, DEFT1P, DGAT2, DGCR2, DGKA, DGKB, DGKZ, DHX58, DIABLO, DKK1, DLG4, DLL4, DLX3, DNAJA3, DNAJB1P1,
DNM1L, DNMT3A, DNMT3B, DOK2, DPF2, DRD4, DUSP22, DYRK1A, E2F1, E2F3, ECE1, ECE2, ECI2, EDIL3, EGF, EGFR, EGR1, EIF2AK2, EIF2B1, EIF2B2, EIF2B3, EIF2B4, EIF2B5, EIF2S1, EIF2S2,
EIF4E, EIF4G1, ELAVL4, EMD, ENG, ENO2, ENPP2, ENTPD2, EP300, EPB41, EPB41L3, EPCAM, EPM2A, EPO, ERBB2, ERBB3, ERC1, ERN1, ESR1, ESR2, ESRRA, ESRRB, ESRRG, ETFB, ETV6,
F2, F2R, F2RL1, F2RL3, F3, FAM3B, FAS, FASLG, FBLIM1, FBN1, FCGRT, FEN1, FERMT1, FERMT3, FFAR1, FFAR2, FFAR3, FGA, FGB, FGF2, FGF21, FGG, FLNA, FLNB, FLNC,
FLOT1, FLT1, FLT4, FMOD, FN1, FOLR1, FOLR2, FOS, FOXA1, FOXA2, FOXA3, FOXL2, FOXM1, FOXO1, FOXO3, FOXO4, FOXP3, FPR2, FSHB, FURIN, FUS, FUT3, FXYD2, FYRD1, G6PC2,
G6PD, GABPAP1, GABPB1, GABRA6, GABRB1, GABRB2, GABRB3, GABRR2, GADD45A, GADD45B, GAL, GAS1, GAS2L1, GAS2L2, GAS6, GAST, GBA1, GCG, GCK, GCKR, GCLC, GDF11, GDF15, GDF5, GDI2,
GET3, GFAP, GFER, GGA3, GH1, GIP, GIPR, GJA3, GJB2, GJD2, GLB1, GLIS3, GLP1R, GLRA1, GLRB, GLUD1, GMFB, GNAQ, GNAS, GNB1, GNB3, GNB5, GNPTAB, GNPTG, GOSR1,
GP1BA, GP1BB, GP6, GP9, GPBAR1, GPER1, GPR119, GPX1, GRB2, GRK2, GRK3, GRK5, GRM5, GRN, GSK3A, GSK3B, GSN, GSTM1, GSTP1, GSTT1, GTF2E2, GTF2I, GUSB, H1-1, H2AX,
H6PD, HAS2, HBA1, HBA2, HBB, HBD, HBG1, HBG2, HDAC2, HDAC3, HDC, HERPUD1, HES1, HEXA, HEY1, HFE, HGF, HIF1A, HINT1, HIVEP3, HLA-A, HLA-B, HLA-DQB1, HLA-DRB1, HMGA1,
HMGB1, HMGB2, HNF1A, HNF1B, HNF4A, HNRNPD, HOMER3, HP, HPSE, HPX, HSD11B2, HSD17B1, HSD17B10, HSF1, HSP90AA1, HSP90AA2P, HSP90AB1, HSPB1, HSPB6, HTR4, HTT, HUS1, HUWE1, IAPP, IBTK,
ICAM1, ID1, IDE, IDH3A, IDH3B, IDH3G, IFIH1, IFNA1, IFNA2, IFNAR2, IFNB1, IFNG, IFNGR1, IFNLR1, IGF1, IGF1R, IGFBP5, IKBKB, IKBKE, IKBKG, IL10, IL10RA, IL10RB, IL12RB1, IL12RB2,
IL13, IL15RA, IL17A, IL18, IL18R1, IL18RAP, IL1A, IL1B, IL1R2, IL1RN, IL2, IL21, IL2RA, IL2RB, IL2RG, IL3, IL33, IL4, IL5, IL6, IL6ST, ILK, INHA, INHBA, INHBB,
INHBC, INS, INSM2, INSR, IPO9, IRAK1, IRF1, IRF3, IRS2, ITGA1, ITGA2, ITGA2B, ITGA3, ITGA4, ITGA5, ITGA6, ITGA9, ITGAL, ITGAM, ITGAV, ITGB1, ITGB2, ITGB3, ITGB4, ITGB5,
ITGB7, ITGB8, ITM2B, IVL, JAK1, JAK2, JAK3, JUN, JUP, KAT2B, KCNA7, KCNC1, KCNE2, KCNE3, KCNJ11, KCNK9, KCNMA1, KCNMB1, KCNMB2, KCNMB3, KCNMB4, KCNQ1, KDM1A, KDR, KIF1B,
KIR2DL4, KIRREL2, KIT, KLB, KLF11, KLF6, KPNA2, KPNB1, KRAS, KRIT1, L1CAM, LAMA1, LAMB1, LAMC2, LAPTM4B, LAT, LBR, LDHA, LDLR, LEP, LEPR, LGALS9, LGR5, LHB, LHCGR,
LHX3, LIG1, LIG3, LPIN1, LRP1, LRP1B, LRP4, LRP6, LRPAP1, LTA, LTB, LTBP1, LTBR, LUM, LYN, MAFA, MAFB, MAFF, MAOA, MAP2K2, MAP3K11, MAP3K3, MAP3K7, MAP4K4, MAPK1,
MAPK11, MAPK14, MAPK3, MAPK8, MAPK8IP1, MAPT, MAT2A, MAVS, MBP, MCAM, MCL1, MDFIC, MDK, MED15, MEN1, MEP1A, MEP1B, MET, MGAT5, MIDN, MIER1, MIF, MINK1, MIR134, MIR148B,
MIR152, MIR181A1, MIR21, MIR214, MIR221, MIR29A, MIR29B1, MIR29C, MIR30B, MIR365A, MIR375, MIR424, MIR503, MIR7-1, MIRLET7B, MITF, MLANA, MLXIPL, MME, MMP1, MMP14, MMP2, MMP3, MMP9, MNX1,
MORF4L2, MRTFA, MRTFB, MS4A2, MTHFR, MTNR1B, MTOR, MTR, MUC1, MUC2, MUC4, MUC5AC, MUC5B, MUC8, MX1, MYBPC1, MYH7, NAMPT, NANOG, NCF1, NCOA1, NCOA3, NCOA4, NCOR1, NCOR2,
NCR1, NCSTN, NECTIN1, NECTIN4, NEDD4L, NEUROG3, NEWENTRY, NFATC1, NFATC2, NFE2L2, NFKB1, NFKBIA, NFYA, NGF, NGFR, NHERF1, NHLRC1, NKX2-1, NKX3-2, NKX6-1, NLGN2, NLRP3, NME2, NMI, NOS1,
NOS2, NOS3, NOTCH1, NOTCH4, NOX1, NOX5, NPHS1, NPM1, NR1D1, NR1H2, NR1H3, NR1I3, NR2C2, NR2C2AP, NR3C1, NR3C2, NRF1, NRG1, NRIP1, NRXN3, NTRK1, NUS1, OGG1, OLR1, OMD,
OPN1LW, OPRD1, OSMR, OTUB2, P2RX7, PAK1, PAPPA, PARP1, PASK, PAWR, PAX4, PCBP1, PCCA, PCK1, PCNA, PCYT1B, PDCD1, PDE4A, PDE4D, PDGFB, PDGFC, PDGFRA, PDGFRB, PDIA2, PDIA6,
PDX1, PELP1, PER3, PGR, PI4K2B, PI4KA, PI4KB, PIK3CA, PIK3CB, PIK3CD, PIK3CG, PIK3R1, PIK3R2, PIK3R6, PIM1, PIP4K2A, PIP4K2B, PIP5K1B, PKP2, PLA2G4A, PLA2G6, PLAC1, PLAT, PLAU, PLAUR,
PLCB1, PLCB2, PLCB3, PLCG1, PLD2, PLEK, PLK1, POLB, POLD1, POLE, POLI, POLL, POLM, POMC, POR, POU1F1, PPARA, PPARD, PPARG, PPARGC1B, PPP1CB, PPP3CA, PPP3CB, PPP3R1, PRDM1,
PRDX1, PRKAA1, PRKAA2, PRKAB1, PRKAB2, PRKACA, PRKACB, PRKAG1, PRKAG3, PRKAR2B, PRKCA, PRKCB, PRKCD, PRKCE, PRKCG, PRKCH, PRKCQ, PRKCZ, PRKDC, PRKG1, PRL, PRLR, PRNP, PROC, PRR5,
PSEN1, PSEN2, PSENEN, PSMB4, PSMB5, PSMB8, PSMG3, PTBP1, PTEN, PTGDR2, PTGS1, PTGS2, PTK2, PTK2B, PTPRB, PTPRN, PTPRZ1, PXN, PYCARD, RAB11FIP1, RAC1, RACGAP1, RACK1, RAD1, RAD9A,
RAG1, RAG2, RAN, RANBP2, RAP1A, RARA, RARB, RARG, RASSF5, RBBP7, RBCK1, RBL2, RBP4, RCC1, RECQL4, REG1A, REG1B, REG3A, RELA, RER1, REST, RETN, RETNLB, RGS9, RHOA,
RHOB, RIGI, RIOX1, RORA, RORB, RP2, RPA1, RPLP2, RPS6KB1, RRAS, RTN4, RUNX1, RXRA, RXRB, RYR1, RYR2, S100A9, S100B, S1PR1, SCN1B, SCN9A, SCNN1A, SCNN1B, SCNN1D, SCNN1G,
SDC1, SELENOT, SELP, SERPINA1, SERPINB10, SERPINE1, SERPINH1, SFN, SFTPD, SGCE, SGK3, SH2D2A, SHBG, SHC1, SHROOM3, SIGLEC5, SIPA1, SIRPA, SIRPB1, SIRPG, SIRT1, SIRT3, SKIL, SKP1, SKP2,
SLC16A1, SLC18A2, SLC19A1, SLC19A2, SLC19A3, SLC25A12, SLC29A3, SLC2A1, SLC2A10, SLC2A2, SLC30A5, SLC30A8, SLC51A, SLC51B, SLC6A6, SLC8A3, SLURP1, SMAD2, SMAD3, SMAD4, SMAD7, SMARCA4, SMN1, SNAI1, SNAI2,
SNAP25, SNCA, SNCAIP, SNCB, SNCG, SNUPN, SOAT2, SOCS3, SOD1, SOD2, SORBS3, SORD, SOST, SP1, SP3, SPAG1, SPHK1, SPINT2, SPP1, SPTA1, SPTB, SPTBN1, SRC, SREBF1, SRPRB,
SRSF9, SRY, SSB, SSPN, SST, SSTR2, ST14, STAT1, STAT3, STAT4, STAT5A, STIM1, STK3, STK4, STUB1, STX1A, STX4, STXBP4, SUCLA2, SUMO2, SYK, SYNPR, SYVN1, TAC1, TACR1,
TADA3, TARDBP, TBK1, TBXA2R, TCAP, TCF7L2, TEAD1, TERT, TFAP2A, TFAP2B, TFF3, TFRC, TGFA, TGFB1, TGFB2, TGFB3, TGFBI, TGFBR1, TGFBR2, TGFBR3, TGM1, TGM2, THBS1, THRA, THRB,
TIMP2, TLE1, TLN1, TLR2, TLR3, TLR4, TLR5, TM2D1, TM7SF3, TMEM102, TMSB10, TMSB15A, TMSB4X, TMSB4Y, TNF, TNFRSF11B, TNFRSF6B, TNFSF10, TNFSF11, TNFSF14, TNPO1, TNPO2, TOP1, TOP2A, TOP2B,
TOP3B, TOR2A, TP53, TP63, TP73, TPH2, TPM2, TPSAB1, TPSB2, TPT1, TRA, TRA2B, TRAF2, TRAF3, TRAF5, TRB, TRBV6-2, TRG, TRIB3, TRIM21, TRIM27, TRIM41, TRO, TRPM2, TRPM8,
TRPV4, TSC2, TSHB, TTN, TTR, TUBB1, TUBB3, TUBB4B, TXN, TXNIP, TYMS, UBB, UBR1, UCHL1, UCP2, UGT1A7, UMOD, UPF1, USP18, VCAN, VDAC1, VDR, VEGFA, VEGFD, VHL,
VPS13C, VTN, WDR36, WEE1, WFS1, WNT3, WRN, WT1, XRCC1, YWHAB, YWHAE, YWHAG, YWHAH, YWHAQ, YWHAZ, ZAP70, ZBP1, ZFHX3, ZKSCAN3, ZMYND11, ZNF148, ZYX
